Organism: Homo sapiens
Source: Enrichr library Rummagene transcription factors
Set type: gene sets mined from supplementary tables of open-access papers
Resource: https://rummagene.com/

Genes (10):
EPHB6, MT-ND3, KLHL23, PDE4C, MT-ND5, AURKC, APIP, MT-CYB, OR51V1, MROH2A

Set: PMC6587279-13099 2019 311 MOESM2 ESM.xlsx-AR Maternal N-1-Ensembl Genes 90 Ensembl AR
Study: PMC6587279
